Organism: Homo sapiens
Source: Enrichr library DepMap CRISPR GeneDependency CellLines 2023
Set type: genes whose CRISPR knockout reduces the fitness of a cancer cell line
Resource: https://depmap.org/

Genes (326):
SHARPIN OR10K1 FAM89B MRPL9 OLFM3 ERBB2 OR7G2 NAF1 IQGAP3 MTIF2 SCAF1 HOXC9 SLC35D1 KIAA2013 ADSS2 PRORP TMEM121 ENDOG NDUFB4 RASGRP2 MALL LGALS9B TRIM4 TSLIG3C TM2D3
CENPX ELAVL1 SLC38A2 LRRC71 CRYGD PARS2 SDHB P3H1 FBLIM1 KLF16 LAGE3 FAM185A STN1 SNX1 H2AC8 XRCC2 RBSN HNRNPA1L2 COASY INTS13 CYC1 SEPHS2 ABHD11 HMGN4 LSM12
NSUN4 NUTM2A TSSK6 SETD2 SMARCC1 METTL17 HOXC13 SMARCD2 NFKBIE ATP5MG ARHGAP27 GABARAP INTS15 OST4 TXNL1 EXOC8 HIVEP3 LMTK2 ADAP2 MAP3K11 ABHD15 MRPL44 CD3D THAP7 TAF13
RPP25L ASB17 RMND5A CCL5 ERAL1 PDE12 WDR48 GPR45 MYSM1 TNNT2 KCNH6 MRPS31 PDCD6IP PTCD1 ACACA CBLL1 ANKRD39 ID1 MRPL46 CT47B1 SLC25A38 OVCA2 ATP5ME WDFY3 SIGLEC11
CHRNB2 HAPLN2 H1-0 PPIH MICOS10 RPL41 PRR7 RAD51B FANCA SLC39A10 SPNS1 ABRAXAS1 LRP1B MTFMT MAP6 CDH15 BAZ1B PDS5A FFAR2 FANCM SRSF9 TAFAZZIN NDUFA13 H1-2 MTMR7
TMEM214 EMC4 PRODH SPTBN2 ARID2 SLC25A5 SMIM7 MARVELD3 RNF11 RNF168 EEF1AKMT3 PIGV TRAPPC2L SLIRP EMC2 CHKA COA6 TRIM43 PRCC ZBTB7A EPOP ETV4 KRT71 MRPS2 H3C11
CHCHD3 PPM1G MMACHC MRPL16 BHLHE22 BBLN SDF2 MRPL12 ELOF1 HSD17B7 SLC6A9 C8orf33 BLM CCNE1 KRT28 DARS2 MDM2 TOR2A IGLL1 ATP23 CRIP3 PPP6R3 COX5B MRPL58 SUZ12
MIX23 MTMR6 KHDRBS1 COP1 BRD2 SLMAP SHISA5 ZNF98 IBA57 TJP3 RBM10 SRRM2 REX1BD CARS2 NDUFS2 SGCA H6PD KRABD2 MRPL17 CRHR1 CASC3 CEP78 PIK3CA CIMIP2A TRUB2
COG4 TSFM SCARF2 RAD23A TUBB4B TMC8 C18ORF21 NSMCE1 ARHGEF1 IDH3A KCND3 TXNDC17 SLC3A2 STRIP1 WARS2 ATG12 AURKAIP1 MICOS13 WRAP53 GATC BORCS8 TEDC2 SUPT3H CEP43 RHOF
DYDC1 RELT OR5A1 CIAO2A COX11 IGF1R PALB2 MED19 FUCA1 XRCC4 MIF ITPKB CORO6 FAAP100 ISOC2 PDCD5 FMO1 ARID1A POLN SEPSECS NOL3 PCDHB2 CS LIAS HUS1
IQCC SWSAP1 ATXN7L3 LARS2 VKORC1L1 EML4 RBM15B PARN MRPL14 SCN1B EIF5B TBC1D16 COA5 MIPEP E2F3 MRPL11 PARL TLCD1 SLC6A17 MRPS30 POU3F1 MRPS35 H2AC25 CACNB3 TMEM230
ERCC6L EIF4H TSNARE1 ARF1 MAFK GPR179 PTH2 MRPL48 SREBF1 UQCR11 BRAT1 COA3 KDM8 H2BC26 ANAPC13 KIFBP AGAP2 RMI2 SUCLG1 GDF11 SMARCA4 BOLA3 FAAP20 GLRX5 SPMAP1
CTC1 H2BC18 UBR5 KRT72 WAC OR2V1 RHBDF1 TUBG2 CPD HECTD3 LEMD2 HOXB3 UGDH LENG8 TADA2A THRAP3 FAM50A C17orf58 STK40 EBF2 METTL1 NOA1 NAGLU ARR3 NDUFA6
BCL2L12

Gene list: PFSK-1
